Organism: Homo sapiens
Source: MSigDB 2026.2.Hs, GO biological process

Members (17):
POLR2E, POLR3F, POLR2K, POLR2H, POLR1C, POLR3A, POLR2L, POLR2F, POLR3K, POLR3E, POLR3B, POLR3C, POLR1D, POLR3D, CRCP, POLR3G, POLR3H

Gene set: GOBP_TERMINATION_OF_RNA_POLYMERASE_III_TRANSCRIPTION
termination of RNA polymerase III transcription
Exact source: GO:0006386
